Organism: Homo sapiens
Source: Human Phenotype Ontology gene annotations

Genes with this phenotype in their diseases (110):
- BBS1 (Bardet-Biedl syndrome 1): Bardet-Biedl syndrome (ORPHA:110, occasional)
- GPR101 (G protein-coupled receptor 101): Acromegaly (ORPHA:963, occasional)
- AR (androgen receptor): partial androgen insensitivity syndrome (OMIM:312300)
- HLA-DQB1 (major histocompatibility complex, class II, DQ beta 1): celiac disease (OMIM:212750)
- LZTFL1 (leucine zipper transcription factor like 1): Bardet-Biedl syndrome (ORPHA:110, occasional)
- NANOS1 (nanos C2HC-type zinc finger 1): spermatogenic failure 12 (OMIM:615413)
- BMP6 (bone morphogenetic protein 6): Symptomatic form of HFE-related hemochromatosis (ORPHA:465508, occasional)
- GLI2 (GLI family zinc finger 2): Combined pituitary hormone deficiencies, genetic forms (ORPHA:95494, frequent)
- TRIM32 (tripartite motif containing 32): Bardet-Biedl syndrome (ORPHA:110, occasional)
- WDPCP (WD repeat containing planar cell polarity effector): Bardet-Biedl syndrome (ORPHA:110, occasional)
- TTC8 (tetratricopeptide repeat domain 8): Bardet-Biedl syndrome (ORPHA:110, occasional)
- FEZF1 (FEZ family zinc finger 1): hypogonadotropic hypogonadism 7 with or without anosmia (OMIM:146110, occasional)
- CCDC141 (coiled-coil domain containing 141): hypogonadotropic hypogonadism 7 with or without anosmia (OMIM:146110, occasional)
- SDCCAG8 (SHH signaling and ciliogenesis regulator SDCCAG8): Bardet-Biedl syndrome (ORPHA:110, occasional)
- SNRPN (small nuclear ribonucleoprotein polypeptide N): Prader-Willi syndrome due to maternal uniparental disomy of chromosome 15 (ORPHA:98754, frequent); Prader-Willi syndrome due to paternal deletion of 15q11q13 type 2 (ORPHA:177904, frequent); Prader-Willi syndrome due to paternal deletion of 15q11q13 type 1 (ORPHA:177901, frequent)
- NPHP1 (nephrocystin 1): Bardet-Biedl syndrome (ORPHA:110, occasional)
- CFAP418 (cilia and flagella associated protein 418): Bardet-Biedl syndrome (ORPHA:110, occasional)
- STUB1 (STIP1 homology and U-box containing protein 1): Autosomal recessive cerebellar ataxia due to STUB1 deficiency (ORPHA:412057, very rare)
- CFAP298 (cilia and flagella associated protein 298): primary ciliary dyskinesia 26 (OMIM:615500)
- MKRN3 (makorin ring finger protein 3): Prader-Willi syndrome (OMIM:176270, very frequent)
- NPAP1 (nuclear pore associated protein 1): Prader-Willi syndrome (OMIM:176270, very frequent)
- APOA1 (apolipoprotein A1): (OMIM:620657, 1/1)
- PWAR1 (Prader Willi/Angelman region RNA 1): Prader-Willi syndrome (OMIM:176270, very frequent)
- SCLT1 (sodium channel and clathrin linker 1): Bardet-Biedl syndrome (ORPHA:110, occasional)
- PWRN1 (Prader-Willi region non-protein coding RNA 1): Prader-Willi syndrome (OMIM:176270, very frequent)
- SEMA3A (semaphorin 3A): hypogonadotropic hypogonadism 7 with or without anosmia (OMIM:146110, occasional)
- FOXA2 (forkhead box A2): Combined pituitary hormone deficiencies, genetic forms (ORPHA:95494, frequent)
- BBIP1 (BBSome interacting protein 1): Bardet-Biedl syndrome (ORPHA:110, occasional)
- DNAAF1 (dynein axonemal assembly factor 1): primary ciliary dyskinesia 13 (OMIM:613193, 2/2)
- SRA1 (steroid receptor RNA activator 1): hypogonadotropic hypogonadism 7 with or without anosmia (OMIM:146110, occasional)
- IFT74 (intraflagellar transport 74): Bardet-Biedl syndrome (ORPHA:110, occasional)
- WDR11 (WD repeat domain 11): hypogonadotropic hypogonadism 7 with or without anosmia (OMIM:146110, occasional)
- MAGEL2 (MAGE family member L2): Prader-Willi syndrome (OMIM:176270, very frequent); Prader-Willi syndrome due to maternal uniparental disomy of chromosome 15 (ORPHA:98754, frequent); Prader-Willi syndrome due to paternal deletion of 15q11q13 type 2 (ORPHA:177904, frequent); 2 more
- BBS10 (Bardet-Biedl syndrome 10): Bardet-Biedl syndrome (ORPHA:110, occasional)
- GNRH1 (gonadotropin releasing hormone 1): hypogonadotropic hypogonadism 7 with or without anosmia (OMIM:146110, occasional)
- CDH23 (cadherin related 23): TSH-secreting pituitary adenoma (ORPHA:91347, occasional)
- HFE (homeostatic iron regulator): Symptomatic form of HFE-related hemochromatosis (ORPHA:465508, occasional)
- CCDC40 (coiled-coil domain 40 molecular ruler complex subunit): primary ciliary dyskinesia 15 (OMIM:613808)
- AIP (AHR interacting HSP90 co-chaperone): Acromegaly (ORPHA:963, occasional)
- HLA-DQA1 (major histocompatibility complex, class II, DQ alpha 1): celiac disease (OMIM:212750)
- AXL (AXL receptor tyrosine kinase): hypogonadotropic hypogonadism 7 with or without anosmia (OMIM:146110, occasional)
- FGFR1 (fibroblast growth factor receptor 1): hypogonadotropic hypogonadism 7 with or without anosmia (OMIM:146110, occasional)
- ATP7B (ATPase copper transporting beta): Wilson disease (ORPHA:905, occasional)
- POU1F1 (POU class 1 homeobox 1): Combined pituitary hormone deficiencies, genetic forms (ORPHA:95494, frequent)
- OTX2 (orthodenticle homeobox 2): Combined pituitary hormone deficiencies, genetic forms (ORPHA:95494, frequent)
- ARL6 (ARF like GTPase 6): Bardet-Biedl syndrome (ORPHA:110, occasional)
- BBS7 (Bardet-Biedl syndrome 7): Bardet-Biedl syndrome (ORPHA:110, occasional)
- DHH (desert hedgehog signaling molecule): 46,XY gonadal dysgenesis-motor and sensory neuropathy syndrome (ORPHA:168563, very frequent)
- FLRT3 (fibronectin leucine rich transmembrane protein 3): hypogonadotropic hypogonadism 7 with or without anosmia (OMIM:146110, occasional)
- SOX10 (SRY-box transcription factor 10): hypogonadotropic hypogonadism 7 with or without anosmia (OMIM:146110, occasional)
- BBS4 (Bardet-Biedl syndrome 4): Bardet-Biedl syndrome (ORPHA:110, occasional)
- BBS5 (Bardet-Biedl syndrome 5): Bardet-Biedl syndrome (ORPHA:110, occasional)
- NR3C1 (nuclear receptor subfamily 3 group C member 1): Generalized glucocorticoid resistance syndrome (ORPHA:786, occasional); glucocorticoid resistance (OMIM:615962, occasional)
- TACR3 (tachykinin receptor 3): hypogonadotropic hypogonadism 7 with or without anosmia (OMIM:146110, occasional)
- RSPH3 (radial spoke head 3): primary ciliary dyskinesia 32 (OMIM:616481, 2/5)
- GBA2 (glucosylceramidase beta 2): Autosomal recessive spastic paraplegia type 46 (ORPHA:320391, occasional); hereditary spastic paraplegia 46 (OMIM:614409, occasional)
- GAS2L2 (growth arrest specific 2 like 2): ciliary dyskinesia, primary, 41 (OMIM:618449)
- KISS1R (KISS1 receptor): hypogonadotropic hypogonadism 7 with or without anosmia (OMIM:146110, occasional)
- ANOS1 (anosmin 1): hypogonadotropic hypogonadism 7 with or without anosmia (OMIM:146110, occasional)
- FGF17 (fibroblast growth factor 17): hypogonadotropic hypogonadism 7 with or without anosmia (OMIM:146110, occasional)
- MKKS (MKKS centrosomal shuttling protein): Bardet-Biedl syndrome (ORPHA:110, occasional)
- IFT172 (intraflagellar transport 172): Bardet-Biedl syndrome (ORPHA:110, occasional)
- PROK2 (prokineticin 2): hypogonadotropic hypogonadism 7 with or without anosmia (OMIM:146110, occasional)
- PADI6 (peptidyl arginine deiminase 6): preimplantation embryonic lethality 2 (OMIM:617234)
- MKRN3-AS1 (MKRN3 antisense RNA 1): Prader-Willi syndrome (OMIM:176270, very frequent)
- CEP290 (centrosomal protein 290): Bardet-Biedl syndrome (ORPHA:110, occasional)
- MKS1 (MKS transition zone complex subunit 1): Bardet-Biedl syndrome (ORPHA:110, occasional)
- CEP19 (centrosomal protein 19): Bardet-Biedl syndrome (ORPHA:110, occasional); obesity due to CEP19 deficiency (OMIM:615703)
- TAC3 (tachykinin precursor 3): hypogonadotropic hypogonadism 7 with or without anosmia (OMIM:146110, occasional)
- HS6ST1 (heparan sulfate 6-O-sulfotransferase 1): hypogonadotropic hypogonadism 7 with or without anosmia (OMIM:146110, occasional)
- CCNO (cyclin O): primary ciliary dyskinesia 29 (OMIM:615872, 1/1)
- DNAAF3 (dynein axonemal assembly factor 3): primary ciliary dyskinesia 2 (OMIM:606763)
- IFT27 (intraflagellar transport 27): Bardet-Biedl syndrome (ORPHA:110, occasional)
- H6PD (hexose-6-phosphate dehydrogenase/glucose 1-dehydrogenase): cortisone reductase deficiency 1 (OMIM:604931, 2/3)
- SNORD116-1 (small nucleolar RNA, C/D box 116-1): Prader-Willi syndrome (OMIM:176270, very frequent)
- SOX9 (SRY-box transcription factor 9): 46,XX sex reversal 2 (OMIM:278850, 5/5)
- PROP1 (PROP paired-like homeobox 1): Combined pituitary hormone deficiencies, genetic forms (ORPHA:95494, frequent); Non-acquired panhypopituitarism (ORPHA:90695, frequent)
- DCAF17 (DDB1 and CUL4 associated factor 17): Woodhouse-Sakati syndrome (OMIM:241080, 1/1)
- BBS2 (Bardet-Biedl syndrome 2): Bardet-Biedl syndrome (ORPHA:110, occasional)
- RSPH1 (radial spoke head component 1): primary ciliary dyskinesia 24 (OMIM:615481, 4/4)
- BBS12 (Bardet-Biedl syndrome 12): Bardet-Biedl syndrome (ORPHA:110, occasional)
- SCAPER (S-phase cyclin A associated protein in the ER): Bardet-Biedl syndrome (ORPHA:110, occasional)
- NDN (necdin, MAGE family member): Prader-Willi syndrome due to maternal uniparental disomy of chromosome 15 (ORPHA:98754, frequent); Prader-Willi syndrome due to paternal deletion of 15q11q13 type 2 (ORPHA:177904, frequent); Prader-Willi syndrome due to paternal deletion of 15q11q13 type 1 (ORPHA:177901, frequent)
- DNAAF4 (dynein axonemal assembly factor 4): primary ciliary dyskinesia 25 (OMIM:615482, 5/5)
- PLIN1 (perilipin 1): PLIN1-related familial partial lipodystrophy (ORPHA:280356, very frequent)
- PROKR2 (prokineticin receptor 2): hypogonadotropic hypogonadism 7 with or without anosmia (OMIM:146110, occasional)
- SOX3 (SRY-box transcription factor 3): Non-acquired panhypopituitarism (ORPHA:90695, frequent)
- NSMF (NMDA receptor synaptonuclear signaling and neuronal migration factor): hypogonadotropic hypogonadism 7 with or without anosmia (OMIM:146110, occasional)
- KISS1 (KiSS-1 metastasis suppressor): hypogonadotropic hypogonadism 7 with or without anosmia (OMIM:146110, occasional)
- HJV (hemojuvelin BMP co-receptor): hemochromatosis type 2A (OMIM:602390)
- SPRY4 (sprouty RTK signaling antagonist 4): hypogonadotropic hypogonadism 7 with or without anosmia (OMIM:146110, occasional)
- SNORD115-1 (small nucleolar RNA, C/D box 115-1): Prader-Willi syndrome (OMIM:176270, very frequent)
- BBS9 (Bardet-Biedl syndrome 9): Bardet-Biedl syndrome (ORPHA:110, occasional)
- DUSP6 (dual specificity phosphatase 6): hypogonadotropic hypogonadism 7 with or without anosmia (OMIM:146110, occasional)
- OCA2 (OCA2 melanosomal transmembrane protein): Prader-Willi syndrome due to maternal uniparental disomy of chromosome 15 (ORPHA:98754, frequent); Prader-Willi syndrome due to paternal deletion of 15q11q13 type 2 (ORPHA:177904, frequent); Prader-Willi syndrome due to paternal deletion of 15q11q13 type 1 (ORPHA:177901, frequent)
- CHD7 (chromodomain helicase DNA binding protein 7): hypogonadotropic hypogonadism 7 with or without anosmia (OMIM:146110, occasional)
- LHX4 (LIM homeobox 4): Combined pituitary hormone deficiencies, genetic forms (ORPHA:95494, frequent)
- HESX1 (HESX homeobox 1): Combined pituitary hormone deficiencies, genetic forms (ORPHA:95494, frequent)
- HSD17B3 (hydroxysteroid 17-beta dehydrogenase 3): 46,XY difference of sex development due to 17-beta-hydroxysteroid dehydrogenase 3 deficiency (ORPHA:752, very frequent); 46,XY disorder of sex development due to 17-beta-hydroxysteroid dehydrogenase 3 deficiency (OMIM:264300)
- CFAP300 (cilia and flagella associated protein 300): ciliary dyskinesia, primary, 38 (OMIM:618063)
- PRLR (prolactin receptor): Familial hyperprolactinemia (ORPHA:397685, frequent)
- FSHB (follicle stimulating hormone subunit beta): hypogonadotropic hypogonadism 24 without anosmia (OMIM:229070, 1/1)
- ZMYND10 (zinc finger MYND-type containing 10): primary ciliary dyskinesia 22 (OMIM:615444)
- HERC2 (HECT and RLD domain containing E3 ubiquitin protein ligase 2): Prader-Willi syndrome (OMIM:176270, very frequent)
- SNHG14 (small nucleolar RNA host gene 14): Prader-Willi syndrome (OMIM:176270, very frequent)
- FGF8 (fibroblast growth factor 8): hypogonadotropic hypogonadism 7 with or without anosmia (OMIM:146110, occasional)
- GNRHR (gonadotropin releasing hormone receptor): hypogonadotropic hypogonadism 7 with or without anosmia (OMIM:146110, occasional)
- SIM1 (SIM bHLH transcription factor 1): SIM1-related Prader-Willi-like syndrome (ORPHA:398079, very frequent)
- SEMA3E (semaphorin 3E): hypogonadotropic hypogonadism 7 with or without anosmia (OMIM:146110, occasional)
- DNAH9 (dynein axonemal heavy chain 9): ciliary dyskinesia, primary, 40 (OMIM:618300, 1/1)

Further genes annotated to more specific terms (241):
ACR, ACTL7A, ACTL9, ADGRG2, AK7, AK9, AKAP3, AMH, AMHR2, ARMC12, ARMC2, ASTL, ATG4D, AURKC, BLM, BPY2, BRAF, BRDT, BRWD1, BTG4, C14orf39, CATIP, CATSPER1, CATSPER2, CATSPERT,
CCDC146, CCDC34, CCDC39, CCDC62, CCIN, CDC14A, CDC20, CDY1, CDY2A, CEACAM3, CEACAM6, CEP112, CFAP206, CFAP221, CFAP251, CFAP43, CFAP44, CFAP47, CFAP52, CFAP54, CFAP58, CFAP61, CFAP65, CFAP70, CFAP74,
CFTR, CHEK1, CLCA4, CLDN2, CLXN, CT55, CTNS, CYLC1, CYP17A1, CYP19A1, DAW1, DAZ1, DAZ2, DAZ3, DAZ4, DCTN4, DDX3Y, DHX37, DNAAF11, DNAAF19, DNAAF2, DNAAF5, DNAAF6, DNAH1, DNAH10,
DNAH11, DNAH12, DNAH17, DNAH2, DNAH5, DNAH7, DNAH8, DNAI1, DNAI2, DNAJB13, DNAL1, DNALI1, DNHD1, DPY19L2, DRC1, DRC2, DRC4, DZIP1, EDNRA, FANCA, FANCM, FBXO43, FCGR2A, FIGLA, FKBP6,
FOXJ1, FOXL2, FSIP2, GALT, GATA4, GCLC, GCM2, GCNA, GGN, GGPS1, GSTM3, HMOX1, HSF2BP, HSFY1, HYDIN, IQCN, KASH5, KCNN4, KCNU1, KDM5D, KLHL10, KPNA7, LHCGR, LRRC23, LRRC56,
M1AP, MAP2K1, MAP3K1, MCIDAS, MEI1, MEIOB, MGA, MIF, MNS1, MOS, MOV10L1, MSH4, MSH5, NEK10, NLRP2, NLRP5, NLRP7, NME5, NME8, NR0B1, NR5A1, NUP210L, ODAD1, ODAD2, ODAD3,
ODAD4, OFD1, PABPC1L, PANX1, PATL2, PDHA2, PGR, PLCZ1, PMFBP1, PNLDC1, POF1B, PPP2R3C, PRY, PRY2, PSMC3IP, PTPN11, QRICH2, RBBP7, RBMY1A1, REC114, RNF212, RPGR, RPL10L, RPS4Y2, RSPH4A,
RSPH9, SEPTIN12, SERPINA1, SHOC1, SLC11A1, SLC26A8, SLC26A9, SLC6A14, SLC9A3, SOHLH1, SPACA1, SPAG1, SPAG17, SPATA16, SPATA22, SPEF2, SPINK2, SRY, SSX1, STAG3, STK33, STK36, STRC, STX1A, SUN5,
SYCE1, SYCP2, SYCP2L, SYCP3, TAF4B, TDRD9, TEKT3, TERB1, TERB2, TEX11, TEX14, TEX15, TGFB1, TLE6, TOP6BL, TRIP13, TSGA10, TSPY1, TTC12, TTC29, TUBA1C, TUBA4A, TUBB8, USP26, USP9Y,
VAMP7, VCY, WDR19, WEE2, WT1, WWOX, XKRY, XRCC2, ZFP36L2, ZFPM2, ZMYND15, ZP1, ZP2, ZP3, ZPBP, ZSWIM7

Phenotype: Infertility
Identifier: HP:0000789
Parent terms: is a Decreased fertility
Child terms with annotated genes: Male infertility (223); Female infertility (96)
